Organism: Homo sapiens
Source: Human Protein Atlas

Genes (73):
- ASCL3 (achaete-scute family bHLH transcription factor 3)
- ENSG00000261793
- MUC7 (mucin 7, secreted)
- AFDN (afadin, adherens junction formation factor)
- TMED3 (transmembrane p24 trafficking protein 3)
- GDF5 (growth differentiation factor 5)
- AGFG2 (ArfGAP with FG repeats 2)
- LPO (lactoperoxidase)
- TBCD (tubulin folding cofactor D)
- CST1 (cystatin SN)
- STATH (statherin)
- KRT7 (keratin 7)
- MINDY1 (MINDY lysine 48 deubiquitinase 1)
- TCN1 (transcobalamin 1)
- ZG16B (zymogen granule protein 16B)
- CST2 (cystatin SA)
- H4C16 (H4 histone 16)
- PRB1 (proline rich protein BstNI subfamily 1)
- RNASE8 (ribonuclease A family member 8)
- ELAPOR1 (endosome-lysosome associated apoptosis and autophagy regulator 1)
- PRB3 (proline rich protein BstNI subfamily 3)
- ETV4 (ETS variant transcription factor 4)
- LMX1B (LIM homeobox transcription factor 1 beta)
- ELF5 (E74 like ETS transcription factor 5)
- LACRT (lacritin)
- SLC6A14 (solute carrier family 6 member 14)
- PRR4 (proline rich 4)
- SMR3A (submaxillary gland androgen regulated protein 3A)
- AMY1C (amylase alpha 1C)
- CST4 (cystatin S)
- MUC5B (mucin 5B, oligomeric mucus/gel-forming)
- BPIFB2 (BPI fold containing family B member 2)
- BPIFB6 (BPI fold containing family B member 6)
- DNASE2B (deoxyribonuclease 2 beta)
- COG5 (component of oligomeric golgi complex 5)
- IL19 (interleukin 19)
- MLPH (melanophilin)
- CRISP3 (cysteine rich secretory protein 3)
- LRRC26 (leucine rich repeat containing 26)
- AMY1A (amylase alpha 1A)
- HTN3 (histatin 3)
- LHFPL7 (LHFPL tetraspan subfamily member 7)
- CCL28 (C-C motif chemokine ligand 28)
- GLYATL2 (glycine-N-acyltransferase like 2)
- FDCSP (follicular dendritic cell secreted protein)
- MRGPRX3 (MAS related GPR family member X3)
- HTN1 (histatin 1)
- CXCL17 (C-X-C motif chemokine ligand 17)
- CHRM3 (cholinergic receptor muscarinic 3)
- MUC19 (mucin 19, oligomeric (gene/pseudogene))
- CA6 (carbonic anhydrase 6)
- VWA2 (von Willebrand factor A domain containing 2)
- SPDEF (SAM pointed domain containing ETS transcription factor)
- KCNN4 (potassium calcium-activated channel subfamily N member 4)
- APCDD1L (APC down-regulated 1 like)
- SCGB3A1 (secretoglobin family 3A member 1)
- CHST9 (carbohydrate sulfotransferase 9)
- FOXC1 (forkhead box C1)
- SLC26A9 (solute carrier family 26 member 9)
- PRH1 (proline rich protein HaeIII subfamily 1)
- VMAC (vimentin type intermediate filament associated coiled-coil protein)
- PRB2 (proline rich protein BstNI subfamily 2)
- PRB4 (proline rich protein BstNI subfamily 4)
- SMR3B (submaxillary gland androgen regulated protein 3B)
- PIP (prolactin induced protein)
- PRR27 (proline rich 27)
- CLDN22 (claudin 22)
- BPIFA2 (BPI fold containing family A member 2)
- PRH2 (proline rich protein HaeIII subfamily 2)
- OPRPN (opiorphin prepropeptide)
- AMY1B (amylase alpha 1B)
- CST5 (cystatin D)
- ODAM (odontogenic, ameloblast associated)

Gene class: Tissue expression cluster 82: Salivary gland - Secretion
